Gene list: Dermatofibroma
Species: Homo sapiens
Database: Enrichr library Rare Diseases GeneRIF Gene Lists
Set type: genes associated with a disease
Resource: https://www.ncbi.nlm.nih.gov/gene/about-generif

Genes (51):
ACTA2, AKAP9, AKT1, ALK, APOD, ATF1, BRAF, BTC, CD163, CD34, CD44, CD99, CKAP4, COL1A1, CTSK, CXADR, DES, DPP4, EREG, EWSR1, FAP, FGF2, FGFR2, FOSB, GADD45A,
HBEGF, HMGA2, KIT, LRP1, MCM2, MIR205, MITF, MKI67, MME, MMP1, MMP12, NES, PDGFB, PDPN, PPARGC1A, PRKCB, PRKCD, PTGS2, SERPINH1, SOX10, SOX2, STAT6, TGFB1, TP53, TYMP,
VEGFA
